Organism: Schizosaccharomyces pombe
Source: Gene Ontology annotations
Aspect: cellular component
Evidence codes: IBA biological aspect of ancestor; IDA direct assay; IEA electronic annotation

Genes annotated directly (4):
- atb2 (tubulin alpha 2): is active in, IDA PMID:15546162; IBA | located in, IEA
- gtb1 (gamma-tubulin): located in, IEA
- nda2 (tubulin alpha 1): is active in, IBA | located in, IEA
- nda3 (beta-1 tubulin): is active in, IBA | located in, IEA

Genes annotated directly: is active in, IBA (8):
- dnm1 (dynamin-related GTPase Dnm1)
- klp2
- klp3 (kinesin-like protein Klp3)
- klp8 (kinesin-like protein Klp8)
- klp9
- msp1 (dynamin family GTPase Msp1)
- pkl1
- vps1 (dynamin family protein Vps1)

Further genes annotated to more specific terms (30):
peg1, spc34, tea4, dli1, mto2, ssm4, ppc89, alp7, alp14, tip1, mad2, klp6, mmb1, shk1, tea2, dad1, rsp1, mcp1, alp11, spc19, ask1, dam1, cut7, mal3, klp5,
tea1, dis1, dhc1, ase1, ark1

GO term: microtubule
Any of the long, generally straight, hollow tubes of internal diameter 12-15 nm and external diameter 24 nm found in a wide variety of eukaryotic cells; each consists (usually) of 13 protofilaments of polymeric tubulin, staggered in such a manner that the tubulin monomers are arranged in a helical pattern on the microtubular surface, and with the alpha/beta axes of the tubulin subunits parallel to the long axis of the tubule; exist in equilibrium with pool of tubulin monomers and can be rapidly assembled or disassembled in response to physiological stimuli; concerned with force generation, e.g. in the spindle.
Identifier: GO:0005874
Synonyms: microtubuli; microtubulus
Parent terms: is a polymeric cytoskeletal fiber; part of microtubule cytoskeleton
Child terms with annotated genes: spindle microtubule (25); nuclear microtubule (1); cytoplasmic microtubule (25); post-anaphase array microtubule (3); microtubule end (16)
